RNA polymerase II core promoter sequence-specific DNA binding
Schizosaccharomyces pombe, Gene Ontology annotations

Binding to a DNA sequence that is part of the core promoter of a RNA polymerase II-transcribed gene.

Identifier: GO:0000979
Parent terms: is a RNA polymerase II transcription regulatory region sequence-specific DNA binding; is a core promoter sequence-specific DNA binding
Aspect: molecular function
Evidence codes: EXP inferred from experiment; IBA biological aspect of ancestor; IDA direct assay

Genes annotated directly (5):
- php2 (CCAAT-binding factor complex subunit Php2): enables, IDA PMID:23832353
- taf12 (SAGA complex/transcription factor TFIID complex subunit A Taf12): contributes to, EXP PMID:19913479
- taf4 (transcription factor TFIID complex subunit Taf4): contributes to, EXP PMID:19913479
- tbp1 (TATA-binding protein): enables, IDA PMID:11968006; IDA PMID:2210373
- toa1 (transcription factor TFIIA complex large subunit Toa1): enables, IBA
